GO term: female meiosis sister chromatid cohesion
Species: Rattus norvegicus
Database: Gene Ontology annotations
Description: The joining of the sister chromatids of a replicated chromosome along the entire length of the chromosome that occurs during meiosis in a female.
Identifier: GO:0007066
Parent terms: is a meiotic sister chromatid cohesion
Aspect: biological process
Evidence codes: ISO sequence orthology

Genes annotated directly (2):
- Sycp3 (synaptonemal complex protein 3): involved in, ISO
- Rad51c (RAD51 paralog C): acts upstream of or within, ISO
